Organism: Gallus gallus
Source: Gene Ontology annotations
Aspect: biological process
Evidence codes: IEA electronic annotation

Genes annotated directly: involved in, IEA (4):
ZFP36L2, RGCC, MAD2L1, GSG2

Further genes annotated to more specific terms (94):
A0A8V0YHD2, ABRAXAS1, APC, ATM, ATR, ATVR1, AVEN, BLM, BRCA1, BRCC3, BRD7, BRE, BUB1, BUB1B, CCND1, CDC73, CDK1, CDK2AP2, CDK5RAP3, CDKN1B, CDKN1C, CHEK1, CHFR, CHMP4C, CLSPN,
CRLF3, DACT1, DCUN1D3, DLG1, DONSON, DTL, E2F7, FAM107A, FBXO31, FBXO5, FHL1, FZR1, GLTSCR2, GPNMB, GPR132, HUS1, INHBA, INTS3, KLHL22, KNTC1, LOC426385, MAD1L1, MBTPS1, MIIP, MRE11,
MRNIP, MSH6, MYO16, NABP1, NABP2, NBN, PABIR1, PDIK1L, PINX1, PLK1, PLK3, PMS2, PRKDC, PTEN, RAD17, RAD21, RB1, RBL1, RBL2, RFWD3, RINT1, RPA2, RPS27L, SDE2, SPDL1,
STK35, TAOK1, TAOK3, TEX14, TICRR, TOPBP1, TPR, TRIP13, TTK, UIMC1, USP44, VPS4A, WAC, WEE1, ZFYVE19, ZNF207, ZNF830, ZW10, ZWILCH

GO term: negative regulation of mitotic cell cycle phase transition
Any process that stops, prevents or reduces the frequency, rate or extent of mitotic cell cycle phase transition.
Identifier: GO:1901991
Synonyms: down regulation of mitotic cell cycle phase transition; down-regulation of mitotic cell cycle phase transition; downregulation of mitotic cell cycle phase transition
Parent terms: is a negative regulation of mitotic cell cycle; is a negative regulation of cell cycle phase transition; is a regulation of mitotic cell cycle phase transition
Regulates: negatively regulates mitotic cell cycle phase transition
Child terms with annotated genes: negative regulation of exit from mitosis (1); negative regulation of G2/M transition of mitotic cell cycle (49); negative regulation of mitotic metaphase/anaphase transition (20); negative regulation of G1/S transition of mitotic cell cycle (31)
